REST-18959480-MESCS-MOUSE
Mus musculus (genes given as human orthologs), Harmonizome dataset ChEA Transcription Factor Targets 2022

Study: PMID:18959480
Set type: transcription factor
Association: target gene-transcription factor associations from low-throughput or high-throughput transcription factor functional studies
Measurement: association by data aggregation

Genes (1699):
AACS, AASDHPPT, ABCB4, ABCB6, ABCB9, ABCC1, ABCC12, ABCC5, ABCG2, ABHD4, ABHD5, ABLIM2, ABT1, ACAD11, ACBD5, ACBD6, ACE, ACO1, ACOT1, ACOT2, ACSL6, ACTA1, ACTL6B, ACTN4, ACTR3,
ACTR3B, ACVR1, ACVR1B, ACVRL1, ADAM11, ADAM23, ADAM29, ADAM7, ADAMTS13, ADAMTS2, ADAMTS20, ADARB2, ADCK1, ADCY4, ADCY5, ADCY9, ADCYAP1, ADM, ADRA1D, ADRA2A, ADRA2C, ADRB3, ADRM1, AEBP2, AFF1,
AGTPBP1, AHDC1, AHI1, AIF1, AIPL1, AKT2, AKT3, ALG3, ALK, ANGEL1, ANGPT4, ANGPTL6, ANK1, ANK3, ANKRA2, ANKRD1, ANKRD40, ANP32E, ANXA4, AP1B1, AP1G1, AP1S1, AP2M1, AP3B2, AP3D1,
APAF1, APBA2, APC2, APEX1, API5, APLP1, APOM, APRT, ARHGAP1, ARHGAP26, ARHGEF1, ARHGEF10L, ARHGEF18, ARHGEF2, ARID1A, ARID5A, ARL4A, ARL6IP6, ARMC7, ARMC8, ARPC1A, ARPC4, ARPP21, ARRB1, ART3,
ARTN, ARVCF, ASB1, ASB10, ASB18, ASB3, ASB8, ASIC2, ASRGL1, ASTN1, ASTN2, ATOH1, ATP1A3, ATP2B2, ATP2B4, ATP2C1, ATP6V0A1, ATP6V0E2, ATP6V1B2, ATP6V1H, ATP7B, ATXN10, ATXN7L1, AVEN, AXIN2,
AZI2, B4GALNT2, B4GALNT4, BACH1, BACH2, BARHL1, BCAN, BCKDHB, BCL2, BCL3, BCL9, BDH1, BDKRB2, BDNF, BIK, BLCAP, BLNK, BMP2, BMP7, BMPR1B, BNIP2, BNIP3, BRD1, BRI3, BRSK2,
BSN, BSX, BTBD3, BTBD7, BTBD9, BTG1, BTRC, BUB3, C1QA, C1QL2, CABP2, CABP7, CACNA1A, CACNA1B, CACNA1D, CACNA1E, CACNA1G, CACNA1H, CACNA2D2, CACNA2D3, CACNG1, CACNG2, CACNG5, CACYBP, CADPS,
CALB1, CALM1, CALM2, CALN1, CAMK1G, CAMK2A, CAMK2B, CAND2, CAPN11, CAPN5, CAPNS1, CAPZA2, CARHSP1, CASP8AP2, CASP9, CAST, CBLN1, CBLN4, CCDC43, CCDC50, CCDC59, CCDC66, CCKAR, CCL1, CCL17,
CCNC, CCND2, CCNF, CCNH, CCNK, CCR7, CD177, CD19, CD37, CD52, CD53, CD86, CDC42EP1, CDC42EP5, CDC7, CDCA2, CDH12, CDH13, CDH2, CDH22, CDH26, CDH3, CDH4, CDH6, CDH7,
CDH8, CDK2AP2, CDK5R1, CDK5R2, CDK5RAP1, CDK8, CDKN1A, CDON, CDYL, CELSR3, CEP68, CEP70, CES1, CHAT, CHCHD3, CHD1L, CHD6, CHGA, CHGB, CHKA, CHORDC1, CHRD, CHRM3, CHRM4, CHRNA3,
CHRNB2, CHST1, CHST8, CIMAP1A, CIMAP1C, CIT, CITED2, CKAP4, CLEC11A, CLEC4F, CLNK, CLPS, CLSTN2, CLYBL, CMKLR1, CNGA3, CNNM1, CNNM2, CNOT10, CNOT4, CNTN2, CNTN3, CNTN6, CNTNAP2, CNTNAP4,
COBL, COL11A1, COL13A1, COL5A3, COL7A1, COMP, COPS2, COPS3, CORO6, COX10, COX6A2, CPE, CPEB2, CPLX1, CPLX2, CPLX3, CPLX4, CPNE2, CPNE4, CPNE7, CPNE9, CPSF1, CPT1B, CPXM2, CPZ,
CRADD, CREG2, CRELD2, CREM, CRH, CRHR1, CRHR2, CRIP2, CRMP1, CROCC, CRTAC1, CRX, CRY1, CRY2, CRYAA, CRYBA2, CRYBA4, CRYZ, CSF3R, CSMD1, CSNK2A1, CSTF2T, CTBP1, CTDSP1, CTDSP2,
CTNNA3, CTNNB1, CTNNBL1, CTNND2, CTTN, CX3CL1, CXCL10, CXXC5, CYB5R4, CYC1, CYGB, CYLD, CYP1B1, CYP24A1, CYP27B1, CYP2E1, CYP46A1, DAD1, DALRD3, DAPK1, DAPK2, DBH, DCLRE1A, DCP1A, DCP1B,
DCUN1D4, DCX, DDAH2, DDX1, DDX11, DDX20, DDX25, DDX3Y, DDX56, DEFA6, DEGS2, DENND2A, DEPDC5, DGKG, DGUOK, DHCR7, DHDDS, DHRS7, DHRS7B, DHX32, DHX35, DIABLO, DICER1, DIRAS1, DISP2,
DLEU7, DLGAP1, DLGAP2, DLGAP3, DLGAP4, DLX4, DMAP1, DMBT1, DMRT1, DMRTA2, DNAJA3, DNAJB5, DNAJC18, DNAJC6, DNAJC9, DNASE1L3, DNER, DNM1, DNM2, DNM3, DNMBP, DNMT3A, DOCK2, DOCK4, DOK5,
DOT1L, DPF2, DPH2, DPP10, DPP6, DPP9, DPPA2, DPPA3, DPY19L1, DPYSL4, DPYSL5, DRC9, DRD2, DRD5, DRG2, DSCAM, DTNB, DUSP2, DYNC1LI1, DYNLL2, DYNLT1, DYRK1A, DYRK1B, DYRK3, DYSF,
E2F2, E2F7, EBF4, EBI3, ECEL1, ECHDC1, EDA, EDN1, EDN2, EDN3, EEA1, EEF1A2, EEF1B2, EEFSEC, EFHB, EFNA2, EFNB3, EGR1, EGR4, EIF2D, EIF4ENIF1, EIF4G3, ELAVL2, ELAVL3, ELAVL4,
ELMO1, ELOVL2, EMILIN1, ENC1, ENPP3, ENPP7, ENTPD2, EPB41L3, EPC2, EPHA10, EPHA4, EPHA7, EPHA8, EPM2A, EPN2, EPS8L1, EPX, ERCC1, ERG, ESPN, ESRRB, ETFA, ETFB, EVC, EXOC4,
EXOSC2, EXOSC5, EXTL3, EYA2, F12, FA2H, FADS1, FBXL18, FBXL6, FBXO2, FBXO31, FBXO39, FBXO41, FBXO7, FBXW11, FBXW7, FEM1A, FES, FEV, FGD3, FGF12, FGF14, FGF18, FGF20, FGF9,
FGG, FHIT, FHL3, FIBP, FIGN, FIS1, FIZ1, FKBP10, FLRT1, FLRT2, FLT4, FNBP1L, FNDC5, FNTB, FOSB, FOXA2, FOXB1, FOXB2, FOXD1, FOXI2, FOXK1, FOXO6, FOXP4, FSTL4, FSTL5,
FTMT, FUBP3, FXYD4, FXYD6, FZD10, FZD2, G0S2, GAB3, GABARAPL2, GABRA2, GABRB3, GABRD, GAD1, GAD2, GALK2, GALNT10, GALNT13, GALNT9, GALNTL5, GALR1, GARNL3, GAS6, GAST, GBX1, GCC1,
GDAP1, GDAP1L1, GDI2, GFI1B, GFM2, GFPT2, GHITM, GHSR, GIT1, GJB5, GJD2, GLI3, GLRA1, GLRA3, GLRB, GLT1D1, GMEB2, GMNN, GNA13, GNA15, GNAO1, GNAS, GNB1, GNG2, GNG4,
GNG8, GNPTG, GNS, GOLGA5, GOSR2, GOT2, GP2, GP5, GPAM, GPI, GPIHBP1, GPM6A, GPR12, GPR132, GPR149, GPR153, GPR158, GPR19, GPR26, GPR4, GPR6, GPRC5B, GPRIN1, GPS2, GPX5,
GRAP2, GRB10, GRB14, GRIA2, GRID1, GRIK2, GRIK4, GRIK5, GRIN1, GRIN2A, GRIN2C, GRIP2, GRIPAP1, GRK1, GRM1, GRM4, GRM6, GRP, GSE1, GSPT1, GTF2E1, GTF2H2, GTF3C5, GTPBP3, GUCA2B,
HAGH, HAGHL, HAO1, HCK, HCLS1, HCN2, HCN3, HCRT, HDAC4, HELZ, HEMK1, HES1, HES2, HES3, HHAT, HIC1, HIF1AN, HIGD2A, HIPK3, HIRA, HK2, HK3, HKDC1, HLCS, HMG20A,
HMGB1, HMGB4, HMGN2, HMGN3, HMX1, HNF4A, HPD, HRH2, HRH3, HS3ST3B1, HS6ST1, HSD17B12, HSD17B13, HSPA4, HTR1A, HTR3A, HTR5A, HTR6, HUNK, ID4, IER3IP1, IFNAR2, IFNG, IGF2BP1, IGFALS,
IGFBPL1, IGSF21, IGSF3, IHH, IKBKB, IKBKG, IL10RB, IL11, IL12RB1, IL17RD, IL27RA, IL3, IL7, ILF3, IMMP2L, INA, INCENP, INHBB, INPP4A, IPMK, IPO13, IQCB1, IQSEC1, IQSEC3, IRX2,
IRX4, ITPR2, ITPR3, ITSN1, JAG2, JAM2, JAM3, JPH2, JPH3, JPH4, JRK, KATNA1, KAZALD1, KBTBD4, KBTBD8, KCNAB2, KCNB1, KCNC1, KCNC2, KCND3, KCNH1, KCNH5, KCNH6, KCNIP1, KCNIP2,
KCNJ15, KCNJ6, KCNK12, KCNK3, KCNK5, KCNMB2, KCNN4, KCNQ2, KCNRG, KCNS2, KCNT1, KCTD10, KCTD13, KCTD5, KHDRBS3, KIF11, KIF12, KIF13A, KIF5A, KIRREL1, KIRREL3, KLF13, KLF3, KLF6, KLF7,
KLF9, KLHL7, KLHL8, KPNB1, KPTN, KRTAP12-1, KY, L1CAM, LAMB3, LAMC3, LBX1, LBX2, LEMD1, LEMD2, LEP, LETMD1, LGALS3, LGI2, LGMN, LGR5, LHFPL4, LHX1, LHX2, LHX3, LHX4,
LHX5, LIMK1, LMO1, LMO3, LRFN1, LRFN2, LRFN3, LRIG3, LRP1, LRP11, LRP1B, LRPPRC, LRRC15, LRRC4C, LRRN2, LRRN3, LRRTM4, LSG1, LY6G5C, LY6G6C, LY6H, LYPD4, LYPLA1, LYSMD3, LZIC,
LZTS2, MAD1L1, MAEA, MAFB, MAGI1, MAMDC2, MAN1B1, MAN2A2, MAN2B2, MAN2C1, MAP1LC3B, MAP2K4, MAP2K5, MAP3K14, MAP3K7, MAP3K9, MAP4K1, MAPK11, MAPK8IP1, MAPK8IP2, MAPKAP1, MAPKAPK2, MAPRE3, MAPT, MARCO,
MASP2, MAST1, MAT2B, MATN1, MBL2, MC3R, MC4R, MCC, MCM2, MCPH1, MDH1B, MED18, MEF2D, MELK, METRN, MFAP3, MFNG, MGAT3, MGAT5B, MKLN1, MKRN2, MMP24, MOBP, MORC1, MOV10,
MPPED1, MPV17, MPV17L, MRAP, MRAS, MRM1, MRPL10, MRPL17, MRPL39, MRPS33, MRPS5, MRPS6, MSH6, MSRA, MSRB2, MSX1, MSX2, MTA1, MTHFS, MTMR3, MTMR9, MTNR1B, MYCN, MYEF2, MYG1,
MYH2, MYH7B, MYO18A, MYO3A, MYO5B, MYO9B, MYOD1, MYRIP, MYT1, MYT1L, NAGPA, NANOG, NANOS2, NANP, NAV1, NCALD, NCAM1, NCBP2, NCK1, NCKAP1L, NCLN, NCOA2, NCOA5, NCR1, NDST1,
NDUFA12, NDUFB3, NDUFS1, NDUFS3, NEBL, NEDD1, NEDD4L, NEDD9, NEFL, NEK11, NEK6, NELL2, NEO1, NEUROD1, NEUROD2, NEUROD4, NEUROG3, NF2, NFAM1, NFASC, NFAT5, NFE2L1, NFIC, NHLRC1, NINJ2,
NIPBL, NMNAT1, NMNAT2, NMS, NMUR2, NOL3, NOS1, NOS2, NPAS1, NPAS4, NPC1, NPC2, NPDC1, NPEPL1, NPHP3, NPHS1, NPLOC4, NPM2, NPPA, NPPB, NPTX1, NPTX2, NPTXR, NPY2R, NR1D1,
NR2C1, NR2E1, NR2F1, NR4A1, NR5A2, NRG3, NRIP3, NRXN1, NRXN2, NRXN3, NSF, NSG1, NSUN2, NSUN3, NTN1, NTRK2, NTRK3, NTSR2, NUCB2, NUDT15, NUDT3, NUDT4, NUP210, NUP43, NUP54,
NVL, NXPH1, NXPH2, OCLN, OCRL, OGDH, OLFM1, OLFM3, OLFM4, OLIG1, OMA1, ONECUT1, ONECUT2, OPRL1, OPRM1, ORM1, OSBP2, OSBPL2, OSBPL3, OSMR, OTOA, OTOG, OTOP3, OTOR, OTP,
OVCA2, PADI4, PAFAH1B3, PAH, PANK1, PAPOLA, PAQR7, PAQR9, PARD3, PARG, PARP1, PARVB, PARVG, PAX2, PAX4, PAX7, PAX8, PAXIP1, PBX3, PCBD1, PCBP3, PCDH1, PCDH17, PCDH7, PCDH8,
PCDHA1, PCDHA2, PCDHAC1, PCDHB3, PCDHGA10, PCDHGA5, PCDHGB4, PCGF5, PCMT1, PCSK1, PCSK2, PDCD6, PDCD6IP, PDE2A, PDE4D, PDE4DIP, PDE5A, PDGFC, PDIA5, PDLIM4, PDPN, PDSS1, PDYN, PEX2, PEX3,
PFKM, PGBD5, PGGT1B, PGK2, PGLYRP3, PGLYRP4, PGM1, PHACTR1, PHACTR3, PHF1, PHF12, PHKB, PHYHIPL, PIGQ, PIGS, PIGV, PIK3AP1, PIK3CB, PIK3R1, PIM3, PIP5K1A, PIPOX, PITPNM2, PITX1, PIWIL1,
PJA1, PJA2, PKD1L2, PKNOX1, PLA2G6, PLAT, PLCD4, PLCE1, PLCG2, PLD5, PLEK, PLEKHB2, PLEKHF2, PLOD3, PLS3, PLTP, PLXDC2, PLXNA1, PLXNA2, PLXNA4, PMAIP1, PMM2, PNMA2, PODXL, POGK,
POLN, POLQ, POLR2B, POLR3B, POLR3K, POP5, POR, POU2F2, POU3F2, POU4F2, PPARGC1B, PPFIA2, PPIH, PPL, PPM1B, PPM1E, PPME1, PPP1R13L, PPP1R16B, PPP1R3C, PPP2R2C, PPP2R5C, PPP3CA, PPP6C, PPT2,
PRDM1, PRDM16, PRIMA1, PRKAR2A, PRKCA, PRKCE, PRKCZ, PRKD2, PRKG1, PRM1, PRMT6, PRMT8, PRND, PROC, PRODH, PROM2, PRSS27, PSD, PSD2, PSMB2, PSMD11, PSMF1, PTEN, PTF1A, PTGES,
PTGIS, PTHLH, PTK2B, PTPN11, PTPRD, PTPRF, PTPRM, PTPRN, PTPRN2, PTPRR, PTPRT, PTPRU, PURA, PUS3, QPCTL, QTRT1, RAB11FIP4, RAB28, RAB33B, RAB35, RAB37, RAB39B, RAB3C, RAB4A, RAB5C,
RABAC1, RABEP2, RABGAP1L, RAC2, RACGAP1, RAD18, RAD51, RAD54L2, RAF1, RAI2, RALGPS2, RAMP2, RAPGEF1, RAPGEF6, RAPSN, RASGEF1B, RASL10B, RASSF2, RASSF5, RBBP6, RBM19, RBMS3, RBMY1A1, RBP7, RCHY1,
RDH13, RDH16, RDM1, REEP2, RELN, RESP18, REST, REXO4, RFX4, RFXANK, RGMB, RGR, RGS17, RGS18, RGS20, RGS7, RGS9, RHBG, RHCG, RHOT1, RHPN1, RIC3, RIMS2, RIMS3, RIMS4,
RNASEH1, RND1, RNF125, RNF32, RNF38, RNF4, RNF6, RNPS1, ROBO2, ROM1, ROPN1L, RORA, RPE, RPH3A, RPL13, RPL14, RPL21, RPL22, RPL26, RPL29, RPL38, RPL7L1, RPLP1, RPP25, RPRM,
RPRML, RPS15A, RPS21, RPS7, RPUSD4, RRAGC, RTN1, RTN2, RTN4R, RTTN, RUFY1, RXRA, RXRB, RYBP, RYR2, S100G, SALL1, SALL3, SAMD14, SAP30, SATB2, SBK1, SC5D, SCAMP5, SCARB2,
SCEL, SCGN, SCMH1, SCML2, SCN10A, SCN3B, SCNN1G, SCRT1, SCUBE1, SDK1, SEC14L1, SEC14L3, SEC23IP, SELP, SEMA4F, SEMA5B, SEMA6A, SEMA6D, SEMA7A, SENP1, SEPTIN9, SESN2, SEZ6, SEZ6L2, SF3B5,
SFRP2, SFXN1, SGCB, SGCD, SGCG, SGCZ, SGPP1, SGTA, SH2D2A, SH2D3C, SH2D4B, SH3GL3, SHARPIN, SHH, SHMT1, SHMT2, SHOX2, SHQ1, SIRT7, SIX6, SLC12A5, SLC12A7, SLC13A3, SLC16A14, SLC16A9,
SLC17A6, SLC18A1, SLC1A3, SLC24A5, SLC25A21, SLC25A26, SLC25A27, SLC25A30, SLC26A11, SLC26A4, SLC26A5, SLC26A7, SLC26A9, SLC27A4, SLC28A3, SLC29A1, SLC2A1, SLC2A9, SLC30A5, SLC31A2, SLC32A1, SLC33A2, SLC35B4, SLC35C1, SLC35F3,
SLC35F4, SLC35H1, SLC37A3, SLC39A3, SLC39A4, SLC4A1, SLC4A1AP, SLC4A9, SLC5A11, SLC5A5, SLC6A11, SLC6A17, SLC6A2, SLC7A14, SLC8A1, SLC8A2, SLC8A3, SLC9A7, SLC9A8, SLC9A9, SLCO2B1, SLCO4A1, SLCO5A1, SLIT1, SLIT2,
SLITRK1, SMAD2, SMAD5, SMARCAL1, SMARCC1, SMARCD3, SMARCE1, SNAP25, SNCAIP, SNCB, SNED1, SNPH, SNRK, SNTA1, SNTG1, SNTG2, SNX1, SNX2, SORBS1, SORBS3, SORCS1, SORCS2, SORCS3, SORL1, SOX1,
SP4, SPAG9, SPATA16, SPATA19, SPATA2, SPATA20, SPATA7, SPATS1, SPDEF, SPG7, SPINK2, SPIRE2, SPOCK1, SPOCK3, SPRED3, SPSB1, SRC, SRD5A1, SRM, SRP54, SRPK1, SRXN1, SS18, SSR2, SST,
SSTR3, SSTR4, SSU72, ST18, ST3GAL3, ST6GAL1, ST6GALNAC2, ST6GALNAC3, ST6GALNAC5, ST7, ST8SIA1, ST8SIA3, ST8SIA5, STAB2, STAG1, STAMBP, STAT5B, STC2, STEAP3, STK17B, STK32C, STK35, STK38, STMN1, STMN2,
STMN3, STMN4, STOML2, STRA6, STX16, STX18, STX1A, SUCLG2, SULT4A1, SUMO1, SUOX, SUPT5H, SUPT7L, SVOP, SYCN, SYN2, SYP, SYPL2, SYT1, SYT13, SYT14, SYT17, SYT3, SYT4, SYT5,
SYT9, TAC4, TACSTD2, TAF1B, TAS1R3, TASP1, TBC1D1, TBC1D19, TBC1D2, TBC1D20, TBC1D22A, TBC1D7, TBCD, TBK1, TBKBP1, TBL1XR1, TBL2, TBX19, TBX20, TBX21, TBX3, TCERG1, TCERG1L, TCF20, TCF7,
TDO2, TEAD1, TEF, TEKT1, TERF2IP, TEX101, TEX2, TEX264, THNSL1, THUMPD3, THY1, TIGD3, TIMELESS, TIMM8A, TLE3, TLK2, TLL1, TLL2, TLR9, TLX1, TMC1, TMC7, TMCC3, TMCO4, TMED4,
TMED9, TMEM106A, TMEM108, TMEM17, TMEM18, TMEM40, TMEM41A, TMEM43, TMEM51, TMEM63C, TMEM68, TMEM86B, TMEM98, TMIE, TMPO, TMPRSS13, TMPRSS5, TNFRSF11A, TNFRSF17, TNFRSF8, TNFSF10, TNNI3K, TNR, TOB2, TOP1,
TOP3B, TOR1AIP1, TOR1B, TPK1, TPP1, TPT1, TRAF1, TRERF1, TRHDE, TRIM17, TRIM27, TRIM28, TRIM29, TRIM31, TRIM36, TRIM44, TRIM60, TRIM61, TRIM62, TRIM66, TRIM9, TRIP12, TRPC3, TRPM1, TRPM2,
TRPM3, TSEN2, TSGA13, TSN, TSNAX, TSPAN10, TSPAN15, TSPAN17, TSSK2, TTC14, TTC22, TTC4, TTC8, TTL, TTLL1, TUBB3, TUBG1, TUBGCP3, TULP4, TUSC3, TWIST2, TXNRD1, TYRP1, UBASH3A, UBE2E1,
UBE2G2, UBE2J2, UBE2S, UBE3B, UBIAD1, UBLCP1, UBR2, UCK2, UCN, UGT3A1, UGT3A2, ULK1, UMODL1, UNC13A, UNC5A, UNC5B, UNC5C, UNC5CL, UNC5D, UNCX, UPP2, USP12P1, USP15, USP37, USP46,
USP47, USP9Y, USPL1, UTY, UXS1, VAMP3, VAPB, VASH1, VEPH1, VKORC1L1, VPREB1, VPS13A, VPS25, VPS33A, VPS37B, VPS52, VRK1, VRK3, VTI1A, WASF1, WASF3, WDR1, WDR24, WDR25, WDR72,
WFS1, WHRN, WIPI2, WNT1, WNT11, WNT3A, WNT7B, WNT8B, WWP2, XCL1, XKR4, XKR6, XKR7, XPO1, XPO6, XPO7, XYLB, YIF1A, YTHDF1, YWHAH, YWHAQ, YY1, ZAP70, ZBTB16, ZBTB20,
ZC3H10, ZC3H11A, ZC3H12A, ZC3H3, ZC3HAV1, ZCCHC14, ZCCHC7, ZDHHC2, ZDHHC4, ZDHHC6, ZDHHC7, ZFAND2A, ZFAND3, ZFHX2, ZFP2, ZFP37, ZFPM1, ZFYVE28, ZIK1, ZMAT4, ZMPSTE24, ZNHIT1, ZNHIT3, ZSWIM5
